Glomerulonephritis, Membranoproliferative
Homo sapiens, DisGeNET, curated associations

UMLS: C0017662
Class: Disease or Syndrome

Associated genes (7):
- CFH (complement factor H): score 0.60; CTD; 1 papers
- TSLP (thymic stromal lymphopoietin): score 0.51; CTD; 1 papers
- ALB (albumin): score 0.31; CTD; 1 papers
- CFB (complement factor B): score 0.31; GENOMICS_ENGLAND; 1 papers
- PON1 (paraoxonase 1): score 0.31; CTD; 1 papers
- C1QA (complement C1q A chain): score 0.30; CTD; 1 papers
- DNASE2 (deoxyribonuclease 2, lysosomal): score 0.30; GENOMICS_ENGLAND; 1 papers
